Curated Gene Ontology annotations of one organism
Evidence codes: IDA direct assay

virion attachment to host cell (biological process, GO:0019062)
- A8ASU2 (Gp108): involved in, IDA PMID:24673724

virus tail, fiber (cellular component, GO:0098024)
- A8ASU2: part of, IDA PMID:24673724

Organism: Listeria phage A511
